Organism: Homo sapiens
Source: Harmonizome dataset GO Cellular Component Annotations 2025
Set type: cellular component
Association: gene-cellular component associations from curated gene annotations
Measurement: association by literature curation

Genes (7):
AKR1C1, C5, C8A, C8B, C8G, CXCL10, PSMA7

Set: membrane attack complex
A protein complex produced by sequentially activated components of the complement cascade inserted into a target cell membrane and forming a pore leading to cell lysis via ion and water flow. (Gene Ontology, GO_0005579)
Link: http://amigo.geneontology.org/amigo/term/GO:0005579
